microRNA set: RP11-388P9.2
Species: Homo sapiens
Database: miEAA, NPInter mature

microRNAs (2):
hsa-miR-134-5p, hsa-miR-409-5p
